# PMC10243915-uxad037 Suppl Supplementary Table S1B-Table s3b.pdf-13-CDK17 CDK17

Organism: Homo sapiens
Source: Enrichr library Rummagene kinases
Set type: gene sets mined from supplementary tables of open-access papers
Resource: https://rummagene.com/

Genes (38):
ABHD13, ARHGAP32, BBS7, CASP1, CCDC146, COQ2, DBR1, GLRX, IFT57, KCTD9, MARK4, MIEF1, MIER1, NCOA7, NDE1, NUDT3, NUP37, OBI1, PRRC2B, RBM10, RBX1, RGS1, RNF19A, RSPH3, SESN2,
SLC38A10, SLC8B1, SMARCC2, SRRM2, SSH1, TFB2M, TIA1, TMEM131, TVP23B, TVP23C, TVP23C-CDRT4, UBA6, ZNHIT3

Study: PMC10243915
